Organism: Homo sapiens
Source: CellMarker 2.0
Tissue: Pancreas
Condition: Pancreatic Ductal Adenocarcinoma

Marker genes (9):
- ESRP1 (epithelial splicing regulatory protein 1): experiment (PMID 31134896)
- MUC1 (mucin 1, cell surface associated): experiment (PMID 35165277)
- ESRP2 (epithelial splicing regulatory protein 2): experiment (PMID 31134896)
- E-cadherin: experiment (PMID 31685994, 32753651)
- Cytokeratin-19: experiment (PMID 33158812)
- E-CADHERIN: experiment (PMID 33158812)
- EPCAM (epithelial cell adhesion molecule): experiment (PMID 33819739, 35165277)
- KRT19 (keratin 19): experiment (PMID 35165277)
- CDH1 (cadherin 1): experiment (PMID 31134896)

Cell type: Epithelial cell, Pancreas, Pancreatic Ductal Adenocarcinoma
Cell Ontology: CL:0000066
Papers: Transcriptional control of subtype switching ensures adaptation and growth of pancreatic cancer. eLife 2019 (PMID 31134896) | CD9 identifies pancreatic cancer stem cells and modulates glutamine metabolism to fuel tumour growth. Nature cell biology 2019 (PMID 31685994) | TET1 downregulates epithelial-mesenchymal transition and chemoresistance in PDAC by demethylating CHL1 to inhibit the Hedgehog signaling pathway. Oncogene 2020 (PMID 32753651) | Loss of ARID1A Promotes Epithelial-Mesenchymal Transition and Sensitizes Pancreatic Tumors to Proteotoxic Stress. Cancer research 2020 (PMID 33158812) | Single-cell RNA-seq reveals dynamic change in tumor microenvironment during pancreatic ductal adenocarcinoma malignant progression. EBioMedicine 2021 (PMID 33819739) | Integrated single-cell multiomics analysis reveals novel candidate markers for prognosis in human pancreatic ductal adenocarcinoma. Cell discovery 2022 (PMID 35165277)
